Organism: Mus musculus
Source: Mouse Genome Informatics, Mammalian Phenotype annotations of single-gene genotypes

Genes whose perturbation gives this phenotype (9):
- Gkap1 (G kinase anchoring protein 1): Gkap1<em1Feis>/Gkap1<em1Feis> PMID:31318116
- Ids (iduronate 2-sulfatase): Ids<tm1Muen>/Y PMID:17876721
- Nr0b2 (nuclear receptor subfamily 0, group B, member 2): Nr0b2<tm1.1Auw>/Nr0b2<tm1.1Auw> PMID:17289919
- Hexb (hexosaminidase B): Hexb<tm1Grv>/Hexb<tm1Grv> PMID:9645704
- Foxi1 (forkhead box I1): Foxi1<tm1Sven>/Foxi1<tm1Sven> PMID:16932748
- Chst8 (carbohydrate sulfotransferase 8): Chst8<tm1.1Jub>/Chst8<tm1.1Jub> PMID:18431515
- Lhcgr (luteinizing hormone/choriogonadotropin receptor): Lhcgr<tm1.1Pnara>/Lhcgr<+> PMID:23861372
- Cxcr2 (C-X-C motif chemokine receptor 2): Cxcr2<tm1Mwm>/Cxcr2<tm1Mwm> PMID:16094689
- Slc22a5 (solute carrier family 22 (organic cation transporter), member 5): Slc22a5<jvs>/Slc22a5<jvs> PMID:10100867

Phenotype: increased epididymis weight
increase in the average weight of the elongated structure connected to the posterior surface of the testis that transports, stores, and matures spermatozoa between testis and vas deferens
Identifier: MP:0004928
Parent terms: is a abnormal epididymis weight; is a enlarged epididymis
